abnormal female meiosis I arrest
Mus musculus, Mouse Genome Informatics, Mammalian Phenotype annotations of single-gene genotypes

any anomaly in the process in which oocytes stop at the diplotene stage of meiosis I and lie dormant, often for long periods of time

Identifier: MP:0010767
Synonyms: abnormal dictyotene stage
Parent terms: is a abnormal female meiosis

Genes whose perturbation gives this phenotype (13):
- 1700028K03Rik (RIKEN cDNA 1700028K03 gene): 1700028K03Rik<em1Jzc>/1700028K03Rik<em1Jzc> PMID:30949703
- Cdc23 (CDC23 cell division cycle 23): Cdc23<em1Lwa>/Cdc23<em1Lwa> PMID:37768355
- Clspn (claspin): Clspn<tm1(KOMP)Vlcg>/Clspn<+> PMID:36240068
- Figla (folliculogenesis specific basic helix-loop-helix): Figla<tm1Dean>/Figla<tm1Dean> PMID:32086523
- Hormad1 (HORMA domain containing 1): Hormad1<tm1Rajk>/Hormad1<tm1Rajk> PMID:21079677
- Marf1 (meiosis regulator and mRNA stability 1): Marf1<m1Rpg>/Marf1<m1Rpg> PMID:22442484
- Meioc (meiosis specific with coiled-coil domain): Meioc<tm1a(KOMP)Wtsi>/Meioc<tm1a(KOMP)Wtsi> PMID:26742488
- Meiosin (meiosis initiator): Meiosin<em1Keish>/Meiosin<em1Keish> PMID:32032549
- Patl2 (protein associated with topoisomerase II homolog 2 (yeast)): Patl2<tm1b(EUCOMM)Hmgu>/Patl2<tm1b(EUCOMM)Hmgu> PMID:29661911
- Prdm9 (PR domain containing 9): Prdm9<tm1Ymat>/Prdm9<tm1Ymat> PMID:33097538
- Spin1 (spindlin 1): Spin1<Gt(RRZ449)Byg>/Spin1<Gt(RRZ449)Byg> PMID:23894536
- Terb1 (telomere repeat binding bouquet formation protein 1): Terb1<tm1a(KOMP)Mbp>/Terb1<tm1a(KOMP)Mbp> PMID:24413433
- Ube2s (ubiquitin-conjugating enzyme E2S): Ube2s<tm1.1Smoc>/Ube2s<tm1.1Smoc> PMID:38546043
